Organism: Schizosaccharomyces pombe
Source: Gene Ontology annotations
Aspect: biological process
Evidence codes: IMP mutant phenotype

Genes annotated directly (1):
- ekc1 (protein phosphatase regulatory subunit Ekc1): involved in, IMP PMID:12773390

GO term: negative regulation of kinetochore assembly
Any process that stops, prevents or reduces the frequency, rate or extent of kinetochore assembly.
Identifier: GO:1905560
Synonyms: down regulation of kinetochore assembly; down regulation of kinetochore biogenesis; down-regulation of kinetochore assembly; downregulation of kinetochore assembly
Parent terms: is a negative regulation of protein-containing complex assembly; is a regulation of kinetochore assembly; is a negative regulation of organelle assembly; is a negative regulation of chromosome organization
Regulates: negatively regulates kinetochore assembly
